# Xbp1 (X-box binding protein 1)

Organism: Mus musculus
Source: DoRothEA
Confidence scale: A (highest, curated) to E (lowest, predicted from motifs or co-expression)

Confidence C, positive mode of regulation (16):
- Prnp (prion protein)
- Amotl1 (angiomotin-like 1)
- Rapgef4 (Rap guanine nucleotide exchange factor (GEF) 4)
- Frmd4b (FERM domain containing 4B)
- Zzef1 (zinc finger, ZZ-type with EF hand domain 1)
- Ctnna1 (catenin alpha 1)
- Dtna (dystrobrevin alpha)
- Cacnb2 (calcium channel, voltage-dependent, beta 2 subunit)
- Jcad (junctional cadherin 5 associated)
- Snd1 (staphylococcal nuclease and tudor domain containing 1)
- Fancc (Fanconi anemia, complementation group C)
- Myt1l (myelin transcription factor 1-like)
- Dock1 (dedicator of cytokinesis 1)
- Prpf31 (pre-mRNA processing factor 31)
- Spef2 (sperm flagellar 2)
- Runx1 (runt related transcription factor 1)
